microRNA set: GO0005102 receptor binding
Species: Rattus norvegicus
Database: miEAA, miRWalk GO mature

microRNAs (10):
rno-miR-212-3p rno-miR-132-3p rno-miR-29b-3p rno-miR-494-3p rno-miR-26b-5p rno-miR-124-3p rno-miR-543-5p rno-miR-1-3p rno-miR-335 rno-miR-290
